Organism: Homo sapiens
Source: Harmonizome dataset HMDB Metabolites of Enzymes
Set type: metabolite
Association: protein-metabolite associations by manual literature curation
Measurement: association by literature curation

Genes (34):
APOA1, APOA4, APOA5, APOB, APOC3, APOE, CD36, CEL, CES1, CETP, CPT1A, CPT1B, CPT2, DGAT1, DGAT2, LIPA, LIPC, LIPE, LIPF, LIPG, LPL, MGLL, MOGAT1, MOGAT2, MOGAT3,
MTTP, P4HB, PLB1, PNLIP, PNLIPRP1, PNLIPRP2, PNPLA3, PNPLA4, SLC27A1

Set: TG(18:3(6Z,9Z,12Z)/18:3(9Z,12Z,15Z)/18:4(6Z,9Z,12Z,15Z))
Link: http://www.hmdb.ca/metabolites/HMDB53175
